Organism: Homo sapiens
Source: Enrichr library Rummagene signatures
Set type: gene sets mined from supplementary tables of open-access papers
Resource: https://rummagene.com/

Labelled up (161):
PRR29, CFAP157, LDLRAD4, BTAF1, DYNC2H1, AKAP11, HSP90AA4P, DOCK9, DTX3, CFAP184, CCDC181, DNALI1, EMP2, ARL13B, FAM216B, CCDC74A, GRAMD2B, ARMC2, FHAD1, EXPH5, CYP4X1, FANK1, DNAJA4, DNAH7, ANKRD54,
C6, DNAH12, DNAH11, FOXP2, GH1, ATR, AK9, CEP95, BMS1, CGN, FILIP1, DNAH6, CNTN3, EVA1C, SPDL1, GRAMD2A, CCDC148, CYP2F2P, CLU, RSRP1, CFAP45, DNAH5, CIRBP, FBXO36, CAPS2,
GOLM1, ELL3, DNER, FYB2, CDK20, AKR1C3, ARHGAP44, ECT2L, CCDC180, AKR1C1, CSHL1, BICDL2, ENPP5, CSH2, GSTA3, CAPN13, GGT7, CFAP119, BCAS1, AGBL2, ANKK1, CSH1, ARHGAP32, ATP13A4, BCLAF1,
GSTA1, GSTA2, FHOD3, DMTF1, GOLGB1, CLDN8, FBXL13, GSTA5, CNGA4, ZGRF1, DRC2, CCDC17, TEX26, ABI2, CCDC146, CFAP206, GH2, ERICH3, ANKFN1, BRWD1, RETREG1, CCDC24, EFHC2, CD55, BTBD3,
HOATZ, CCDC74B, CWH43, DZIP3, AKR1C4, EZR, ENKUR, ARMC3, AXIN2, FAM81B, CYP2F1, ODAD2, CFAP100, AK8, GAPVD1, IFT80, HSP90AA1, EPB41L4B, COG4, FOXA1, DLEC1, EFHC1, CCDC170, BBOF1, FLNB,
CFLAR, CC2D2A, CNTNAP3B, GPSM2, CYP2J2, DRC4, CNTNAP3C, CORO2B, CDS1, CRACDL, BCO2, CNTNAP3, EFHB, ANKUB1, CYP2B6, AKAP9, CLBA1, BNIPL, DRC1, ABCA13, CHST9, ERLN, AKR1C2, CYB561, ATF7IP,
NAXD, ANK3, CFAP91, SPATA33, CETN2, FOXA2, DZANK1, ACSBG1, DMKN, ALS2CL, DDAH1

Set: PMC6969427-10020 2019 135 MOESM1 ESM.xlsx-Asthma-COPD-Up-Regulated DIPs
Study: PMC6969427
